SPANXN2 (Homo sapiens): relations recorded in curated interaction databases

SPANXN2 interacts with AGAP3 (BioGRID) [PMID 33961781]; ALMS1 (BioGRID) [PMID 33961781]; ANKRD1 (IntAct/BioGRID) [PMID 32296183]; ANKRD11 (IntAct/BioGRID) [PMID 32296183]; ARHGEF40 (BioGRID) [PMID 33961781]; BANP (IntAct/BioGRID) [PMID 32296183]; BBX (BioGRID) [PMID 33961781]; BCORL1 (BioGRID) [PMID 33961781]; BEND7 (IntAct/BioGRID) [PMID 32296183]; BIVM (IntAct/BioGRID) [PMID 32296183]; C2CD5 (BioGRID) [PMID 33961781]; CAVIN1 (IntAct/BioGRID) [PMID 32296183, 33961781]; CDC14B (IntAct/BioGRID) [PMID 32296183]; CDCA8 (IntAct/BioGRID) [PMID 32296183]; CDYL2 (IntAct/BioGRID) [PMID 32296183]; COIL (IntAct/BioGRID) [PMID 32296183]; CSNK1E (BioGRID) [PMID 33961781]; CXCR6 (BioGRID) [PMID 33961781]; DACH1 (BioGRID) [PMID 33961781]; DDX24 (BioGRID) [PMID 33961781]; DPPA4 (IntAct/BioGRID) [PMID 32296183]; ECT2 (BioGRID) [PMID 33961781]; EPB41L3 (IntAct/BioGRID) [PMID 32296183]; FAM193B (IntAct/BioGRID) [PMID 32296183]; FAM204A (IntAct/BioGRID) [PMID 32296183].
SPANXN2 interacts with GPRASP3 (IntAct/BioGRID) [PMID 32296183]; GTF3C1 (BioGRID) [PMID 33961781]; GTF3C2 (BioGRID) [PMID 33961781]; GTF3C3 (BioGRID) [PMID 33961781]; GTF3C5 (BioGRID) [PMID 33961781]; GTF3C6 (BioGRID) [PMID 33961781]; H2BC11 (BioGRID) [PMID 32296183]; H2BC15 (IntAct/BioGRID) [PMID 32296183]; H2BC21 (BioGRID) [PMID 32296183]; KHDC4 (IntAct/BioGRID) [PMID 32296183]; KRCC1 (IntAct/BioGRID) [PMID 32296183]; L3MBTL2 (BioGRID) [PMID 33961781]; L3MBTL3 (IntAct/BioGRID) [PMID 32296183]; MEOX2 (BioGRID) [PMID 32296183]; MTIF3 (IntAct/BioGRID) [PMID 32296183]; MYCBP2 (BioGRID) [PMID 33961781]; NEMF (BioGRID) [PMID 33961781]; NOL12 (IntAct/BioGRID) [PMID 32296183]; NRBP1 (BioGRID) [PMID 33961781]; NUFIP1 (BioGRID) [PMID 33961781]; NUMB (BioGRID) [PMID 32296183]; PACS1 (BioGRID) [PMID 33961781]; PBX4 (IntAct/BioGRID) [PMID 32296183]; PHLDB3 (BioGRID) [PMID 33961781]; PICK1 (IntAct/BioGRID) [PMID 32296183].
SPANXN2 interacts with PLCH1 (BioGRID) [PMID 33961781]; PPIE (BioGRID) [PMID 33961781]; PPIP5K2 (BioGRID) [PMID 33961781]; RNF214 (BioGRID) [PMID 33961781]; RPL27 (BioGRID) [PMID 32296183]; RRP1 (IntAct/BioGRID) [PMID 32296183]; SEC14L2 (BioGRID) [PMID 33961781]; SFMBT1 (IntAct/BioGRID) [PMID 32296183]; SMN1 (IntAct/BioGRID) [PMID 32296183]; SMN2 (IntAct/BioGRID) [PMID 32296183]; SNIP1 (IntAct/BioGRID) [PMID 32296183]; SNRPD2 (IntAct/BioGRID) [PMID 32296183]; SP3 (IntAct/BioGRID) [PMID 32296183]; SP4 (IntAct/BioGRID) [PMID 32296183]; SRP14 (IntAct/BioGRID) [PMID 32296183]; STAC3 (IntAct/BioGRID) [PMID 32296183]; SULF2 (BioGRID) [PMID 33961781]; SYTL4 (IntAct/BioGRID) [PMID 32296183]; THAP1 (IntAct/BioGRID) [PMID 32296183]; TNNI1 (IntAct/BioGRID) [PMID 32296183]; TOP2A (BioGRID) [PMID 33961781]; TSC22D2 (BioGRID) [PMID 33961781]; TSC22D3 (BioGRID) [PMID 33961781]; TSPYL1 (BioGRID) [PMID 33961781]; TTC3 (BioGRID) [PMID 33961781].
SPANXN2 interacts with USP1 (BioGRID) [PMID 33961781]; VAX1 (IntAct/BioGRID) [PMID 32296183]; WDR37 (BioGRID) [PMID 33961781]; WDR54 (BioGRID) [PMID 33961781]; YAF2 (IntAct/BioGRID) [PMID 32296183]; YY1 (BioGRID) [PMID 33961781]; ZBTB48 (IntAct/BioGRID) [PMID 32296183]; ZNF19 (IntAct/BioGRID) [PMID 32296183]; ZNF195 (BioGRID) [PMID 33961781]; ZNF2 (IntAct/BioGRID) [PMID 32296183]; ZNF320 (BioGRID) [PMID 33961781]; ZNF430 (BioGRID) [PMID 33961781]; ZNF431 (BioGRID) [PMID 33961781]; ZNF438 (IntAct/BioGRID) [PMID 32296183]; ZNF526 (IntAct/BioGRID) [PMID 32296183]; ZNF655 (IntAct/BioGRID) [PMID 32296183]; ZNF75A (IntAct/BioGRID) [PMID 32296183]; ZNF84 (IntAct/BioGRID) [PMID 32296183]; ZNF92 (BioGRID) [PMID 33961781]; ZNHIT3 (BioGRID) [PMID 33961781].